Organism: Homo sapiens
Source: UniBind robust binding sites
Method: ChIP-seq peaks with a well-placed motif match, within 1000 bases of a transcription start site; from most of the collection's experiments

Genes with a site, most supported first (25):
- OSBP (oxysterol binding protein)
- ENSG00000255139
- TMEM258 (transmembrane protein 258)
- FEN1 (flap structure-specific endonuclease 1)
- MIR611 (microRNA 611)
- SPCS2 (signal peptidase complex subunit 2)
- XRRA1 (X-ray radiation resistance associated 1)
- STT3A (STT3 oligosaccharyltransferase complex catalytic subunit A)
- ENSG00000149557
- SCFD1 (sec1 family domain containing 1)
- SLC35B1 (solute carrier family 35 member B1)
- AC015795.1
- PROM2 (prominin 2)
- AL161937.1
- LINC01275 (long independently transcribed non-coding RNA 1275)
- TMEM39A (transmembrane protein 39A)
- GOLGB1 (golgin B1)
- ENSG00000288868
- SRPRB (SRP receptor subunit beta)
- AC080128.2
- SERP1 (stress associated endoplasmic reticulum protein 1)
- EIF2A (eukaryotic translation initiation factor 2A)
- SSR3 (signal sequence receptor subunit 3)
- SND1 (staphylococcal nuclease and tudor domain containing 1)
- ENSG00000240790

Transcription factor: XBP1 (X-box binding protein 1)
